Organism: Homo sapiens
Source: Human Phenotype Ontology gene annotations

Genes with this phenotype in their diseases (2):
- CDAN1 (codanin 1): anemia, congenital dyserythropoietic, type 1a (OMIM:224120, 1/1)
- KCNN4 (potassium calcium-activated channel subfamily N member 4): dehydrated hereditary stomatocytosis 2 (OMIM:616689, 3/3)

Phenotype: Bite cells
Red blood cells that appear to have parts of them bitten away.
Identifier: HP:0020122
Synonyms: Blister cells; Degmacytes
Parent terms: is a Poikilocytosis
